GO term: negative regulation of metanephric S-shaped body morphogenesis
Species: Macaca mulatta
Database: Gene Ontology annotations
Description: Any process that stops, prevents, or reduces the frequency, rate or extent of metanephric S-shaped body morphogenesis.
Identifier: GO:2000005
Parent terms: is a negative regulation of developmental process; is a regulation of metanephric S-shaped body morphogenesis
Regulates: negatively regulates metanephric S-shaped body morphogenesis
Aspect: biological process
Evidence codes: IEA electronic annotation

Genes annotated directly (1):
- BMP4 (bone morphogenetic protein 4): involved in, IEA
